GO term: seryl-tRNA aminoacylation
Species: Sus scrofa
Database: Gene Ontology annotations
Description: The process of coupling serine to seryl-tRNA, catalyzed by seryl-tRNA synthetase. The seryl-tRNA synthetase is a class-II synthetase. The activated amino acid is transferred to the 3'-OH group of a serine-accetping tRNA.
Identifier: GO:0006434
Parent terms: is a tRNA aminoacylation for protein translation
Child terms with annotated genes: mitochondrial seryl-tRNA aminoacylation (1)
Aspect: biological process
Evidence codes: IBA biological aspect of ancestor; IEA electronic annotation

Genes annotated directly (2):
- SARS1 (seryl-tRNA synthetase 1): involved in, IEA; IBA
- SARS2 (seryl-tRNA synthetase 2, mitochondrial): involved in, IEA
